autoimmune hepatitis
Xenopus tropicalis, Alliance of Genome Resources disease annotations

An autoimmune disease of gastrointestinal tract that results in inflammation located in liver caused by the body's immune system attacking the liver cells.

Identifier: DOID:2048
Synonyms: autoimmune chronic active hepatitis; autoimmune chronic hepatitides; Autoimmune Chronic Hepatitis; autoimmune hepatitides; autoimmune hepatitis with centrilobular necrosis
Parent terms: is a autoimmune disease of gastrointestinal tract; is a Chronic Hepatitis
Evidence codes: IEA electronic annotation

Associated genes (21):
- tnf (tumor necrosis factor): marker via orthology, IEA based on TNF (Hsa)
- ctla4 (cytotoxic T-lymphocyte associated protein 4): implicated via orthology, IEA based on CTLA4 (Hsa)
- vdr (vitamin D receptor): implicated via orthology, IEA based on VDR (Hsa)
- LOC116410450 (cytochrome P450 2D20-like): implicated via orthology, IEA based on CYP2D6 (Hsa)
- dnase1l2 (deoxyribonuclease I-like 2): marker via orthology, IEA based on DNASE1 (Hsa)
- hras (HRas proto-oncogene, GTPase): implicated via orthology, IEA based on HRAS (Hsa)
- pdia3 (protein disulfide isomerase family A member 3): implicated via orthology, IEA based on PDIA3 (Hsa), Pdia3 (Rno)
- pdcd1 (programmed cell death 1): implicated via orthology, IEA based on PDCD1 (Hsa)
- mhc2-dab (major histocompatibility complex, class II, DA beta): implicated via orthology, IEA based on HLA-DPB1 (Hsa), HLA-DRB1 (Hsa); IEA based on HLA-DQB1 (Hsa), HLA-DRB1 (Hsa)
- LOC100495518 (cytochrome P450 2D17): implicated via orthology, IEA based on CYP2D6 (Hsa)
- stat4 (signal transducer and activator of transcription 4): implicated via orthology, IEA based on STAT4 (Hsa)
- LOC101731511 (cytochrome P450 2D6): implicated via orthology, IEA based on CYP2D6 (Hsa)
- LOC100495359 (cytochrome P450 2D15): implicated via orthology, IEA based on CYP2D6 (Hsa)
- adipoq (adiponectin, C1Q and collagen domain containing): marker via orthology, IEA based on ADIPOQ (Hsa)
- XB5769266 (uncharacterized XB5769266): implicated via orthology, IEA based on CYP2D6 (Hsa)
- f2 (coagulation factor II, thrombin): implicated via orthology, IEA based on F2 (Hsa) | marker via orthology, IEA based on F2 (Hsa)
- vegfb (vascular endothelial growth factor B): marker via orthology, IEA based on VEGFA (Hsa)
- LOC100494106 (cytochrome P450 2D20): implicated via orthology, IEA based on CYP2D6 (Hsa)
- fas (Fas cell surface death receptor): marker via orthology, IEA based on FAS (Hsa)
- vegfa (vascular endothelial growth factor A): marker via orthology, IEA based on VEGFA (Hsa)
- zfhx3 (zinc finger homeobox 3): marker via orthology, IEA based on ZFHX3 (Hsa)
